GO term: very-low-density lipoprotein particle clearance
Species: Rattus norvegicus
Database: Gene Ontology annotations
Description: The process in which a very-low-density lipoprotein particle is removed from the blood via receptor-mediated endocytosis and its constituent parts degraded.
Identifier: GO:0034447
Synonyms: VLDL clearance
Parent terms: is a plasma lipoprotein particle clearance
Aspect: biological process
Evidence codes: IBA biological aspect of ancestor; ISO sequence orthology; ISS sequence or structural similarity

Genes annotated directly (7):
- Vldlr (very low density lipoprotein receptor): involved in, ISS; ISO
- Lpl (lipoprotein lipase): involved in, ISO
- Apoa5 (apolipoprotein A5): involved in, ISO
- Apoe (apolipoprotein E): involved in, ISS; ISO
- Fabp1 (fatty acid binding protein 1): acts upstream of or within, ISO
- Mttp (microsomal triglyceride transfer protein): acts upstream of or within, ISO
- Apoc1 (apolipoprotein C1): involved in, IBA; ISO
